Relations of Homo sapiens CEACAM8 in curated interaction databases, through Pathway Commons

CEACAM8 interacts with ADAM9 (BioGRID) [PMID 33961781]; ADGRV1 (BioGRID) [PMID 33961781]; APOE (BioGRID) [PMID 33961781]; ARSK (BioGRID) [PMID 33961781]; B4GALT1 (BioGRID) [PMID 33961781]; B4GALT3 (BioGRID) [PMID 33961781]; BCKDHB (BioGRID) [PMID 33961781]; BMP7 (BioGRID) [PMID 33961781]; BRAF (BioGRID) [PMID 33961781]; CACNA2D1 (BioGRID) [PMID 33961781]; CACNA2D3 (BioGRID) [PMID 33961781]; CEACAM1 (IntAct/BioGRID/HPRD) [PMID 11994468, 21982860]; CEACAM6 (IntAct/BioGRID/HPRD) [PMID 11095950, 21982860, 26483485]; CELSR3 (BioGRID) [PMID 33961781]; CERCAM (BioGRID) [PMID 33961781]; CES3 (BioGRID) [PMID 33961781]; CHST10 (BioGRID) [PMID 33961781]; CHST12 (BioGRID) [PMID 33961781]; CHST7 (BioGRID) [PMID 33961781]; CHSY3 (BioGRID) [PMID 33961781]; CLU (BioGRID) [PMID 33961781]; CNTNAP3 (BioGRID) [PMID 33961781]; COCH (BioGRID) [PMID 33961781]; CPE (BioGRID) [PMID 33961781]; DAG1 (BioGRID) [PMID 33961781].
CEACAM8 interacts with DHFR2 (BioGRID) [PMID 33961781]; DNAJB9 (BioGRID) [PMID 33961781]; ECE1 (BioGRID) [PMID 33961781]; ECEL1 (BioGRID) [PMID 33961781]; EDEM2 (BioGRID) [PMID 33961781]; EDEM3 (BioGRID) [PMID 33961781]; EEF1A2 (BioGRID) [PMID 33961781]; ELOA2 (BioGRID) [PMID 33961781]; EMILIN3 (BioGRID) [PMID 33961781]; ENTPD5 (BioGRID) [PMID 33961781]; EPHB4 (BioGRID) [PMID 33961781]; ERO1B (BioGRID) [PMID 33961781]; FAT1 (BioGRID) [PMID 33961781]; FAT4 (BioGRID) [PMID 33961781]; FRAS1 (BioGRID) [PMID 33961781]; FREM2 (BioGRID) [PMID 33961781]; FUT11 (BioGRID) [PMID 33961781]; GAL (BioGRID) [PMID 33961781]; GALNS (BioGRID) [PMID 33961781]; GALNT12 (BioGRID) [PMID 33961781]; GALNT18 (BioGRID) [PMID 33961781]; GALNT7 (BioGRID) [PMID 33961781]; GASK1A (BioGRID) [PMID 33961781]; GLB1L (BioGRID) [PMID 33961781]; GPC4 (BioGRID) [PMID 33961781].
CEACAM8 interacts with GUF1 (BioGRID) [PMID 33961781]; GUSB (BioGRID) [PMID 33961781]; HAPLN3 (BioGRID) [PMID 33961781]; HS3ST1 (BioGRID) [PMID 33961781]; HTRA1 (BioGRID) [PMID 33961781]; HYAL2 (BioGRID) [PMID 33961781]; IGSF3 (BioGRID) [PMID 33961781]; ITGA6 (BioGRID) [PMID 33961781]; ITGA7 (BioGRID) [PMID 33961781]; ITGA8 (BioGRID) [PMID 33961781]; ITGAV (BioGRID) [PMID 33961781]; ITGB5 (BioGRID) [PMID 33961781]; ITIH2 (BioGRID) [PMID 33961781]; KIAA1549 (BioGRID) [PMID 33961781]; KLHDC9 (BioGRID) [PMID 33961781]; LAMA3 (BioGRID) [PMID 33961781]; LAMA5 (BioGRID) [PMID 33961781]; LARGE1 (BioGRID) [PMID 33961781]; LARGE2 (BioGRID) [PMID 33961781]; LMF2 (BioGRID) [PMID 33961781]; LOXL2 (BioGRID) [PMID 33961781]; LTBP1 (BioGRID) [PMID 33961781]; MAN1A1 (BioGRID) [PMID 33961781]; MAN2A1 (BioGRID) [PMID 33961781]; MAN2A2 (BioGRID) [PMID 33961781].
CEACAM8 interacts with MAN2B1 (BioGRID) [PMID 33961781]; MANBA (BioGRID) [PMID 33961781]; MANEAL (BioGRID) [PMID 33961781]; MBTPS1 (BioGRID) [PMID 33961781]; MGAT4B (BioGRID) [PMID 33961781]; MGAT5 (BioGRID) [PMID 33961781]; NAGLU (BioGRID) [PMID 33961781]; NDST1 (BioGRID) [PMID 33961781]; NGLY1 (BioGRID) [PMID 33961781]; NMU (BioGRID) [PMID 33961781]; NOMO1 (BioGRID) [PMID 33961781]; NRP2 (BioGRID) [PMID 33961781]; NUCB1 (BioGRID) [PMID 33961781]; P3H3 (BioGRID) [PMID 33961781]; PAM (BioGRID) [PMID 33961781]; PCSK5 (BioGRID) [PMID 33961781]; PCYOX1 (BioGRID) [PMID 33961781]; PLTP (BioGRID) [PMID 33961781]; PLXNA3 (BioGRID) [PMID 33961781]; POGLUT1 (BioGRID) [PMID 33961781]; PRRT4 (BioGRID) [PMID 33961781]; PTK7 (BioGRID) [PMID 33961781]; PTPRK (BioGRID) [PMID 33961781]; PTPRS (BioGRID) [PMID 33961781]; QSOX1 (BioGRID) [PMID 33961781].
CEACAM8 interacts with RHBDD1 (BioGRID) [PMID 33961781]; SDK2 (BioGRID) [PMID 33961781]; SULF2 (BioGRID) [PMID 33961781]; TAFAZZIN (BioGRID) [PMID 33961781]; TENM3 (BioGRID) [PMID 33961781]; TMEM132A (BioGRID) [PMID 33961781]; TMEM59L (BioGRID) [PMID 33961781]; TMTC3 (BioGRID) [PMID 33961781]; TNFSF9 (BioGRID) [PMID 33961781]; TOR1B (BioGRID) [PMID 33961781]; TOR3A (BioGRID) [PMID 33961781]; TUBA1C (BioGRID) [PMID 33961781]; TUBA4A (BioGRID) [PMID 33961781]; TXNDC11 (BioGRID) [PMID 33961781]; TXNDC16 (BioGRID) [PMID 33961781]; TYW1 (BioGRID) [PMID 33961781]; UGGT2 (BioGRID) [PMID 33961781]; VWDE (BioGRID) [PMID 33961781]; ZNF16 (IntAct) [PMID 21874239]; ZPLD1 (IntAct/BioGRID) [PMID 28514442, 33961781].